NONHSAG054781
Homo sapiens, miEAA, NPInter precursor

microRNAs (8):
hsa-mir-148a, hsa-mir-148b, hsa-mir-150, hsa-mir-210, hsa-mir-32, hsa-mir-448, hsa-mir-6766, hsa-mir-98
